Organism: Schizosaccharomyces pombe
Source: Gene Ontology annotations
Aspect: molecular function
Evidence codes: IBA biological aspect of ancestor; IEA electronic annotation; IGI genetic interaction

Genes annotated directly (1):
- eca39 (branched chain amino acid aminotransferase Eca39): enables, IGI with UniProtKB:P38891 PMID:9483807; IBA; IEA

GO term: L-leucine:2-oxoglutarate transaminase activity
Catalysis of the reaction:L-leucine + 2-oxoglutarate = 4-methyl-2-oxopentanoate + L-glutamate.
Identifier: GO:0052654
Synonyms: L-leucine aminotransferase activity; L-leucine-2-oxoglutarate transaminase activity
Parent terms: is a branched-chain-amino-acid:2-oxoglutarate transaminase activity
